Chuvash erythrocytosis
Homo sapiens, Orphanet rare diseases and associated genes

Chuvash erythrocytosis is a rare, genetic, congenital secondary polycythemia disorder characterized by increased hemoglobin, hematocrit and erythropoietin serum levels and normal oxygen affinity, which usually manifests with headache, dizziness, dyspnea and/or plethora. Patients present an increased risk of hemorrhage, thrombosis and early death.

Identifier: ORPHA:238557
Parent terms: is a Congenital secondary erythrocytosis

Associated genes (1):
- VHL (von Hippel-Lindau tumor suppressor): disease-causing germline mutation(s) (loss of function), PMID:11987242 PMID:24115288
